Disease: obesity (part 2 of 2)
Species: Homo sapiens
Database: Rat Genome Database disease ontology annotations
Description: An overnutrition that is characterized by excess body fat, traditionally defined as an elevated ratio of weight to height (specifically 30 kilograms per meter squared), has material basis in a multifactorial etiology related to excess nutrition intake, decreased caloric utilization, and genetic susceptibility, and possibly medications and certain disorders of metabolism, endocrine function, and mental illness.
Identifier: DOID:9970
Synonyms: obesity disorder
Parent terms: is a overnutrition; is a Overweight
Child terms with annotated genes: Borjeson-Forssman-Lehmann syndrome (1); early-onset obesity, adrenal insufficiency, and red hair (1); MEHMO syndrome (1); Wilson-Turner syndrome (2); Clark-Baraitser syndrome (2); Cohen syndrome (2); proprotein convertase 1/3 deficiency (1); morbid obesity (35); Prader-Willi syndrome (15); DEVELOPMENTAL DELAY, INTELLECTUAL DISABILITY, OBESITY, AND DYSMORPHIC FEATURES (2); Pediatric Obesity (13); CHOPS Syndrome (1); MORM Syndrome (1); Abdominal Obesity (26); SPASTIC PARAPLEGIA, INTELLECTUAL DISABILITY, NYSTAGMUS, AND OBESITY (3); Obesity, Hyperphagia, and Developmental Delay (1); Retinal Dystrophy and Obesity (1)
Evidence codes: EXP inferred from experiment; HEP high-throughput expression pattern; IAGP association of genotype and phenotype; IDA direct assay; IEA electronic annotation; IEP expression pattern; IMP mutant phenotype; IPI physical interaction; ISO sequence orthology; ISS sequence or structural similarity; TAS traceable author statement

Genes annotated directly, continued:
- APCDD1: EXP from CTD PMID:28242765
- IL18: ISO PMID:16732281 | treatment, ISO PMID:20490358
- SDHA (succinate dehydrogenase complex flavoprotein subunit A): IAGP from ClinVar PMID:20484225; IAGP from ClinVar PMID:25741868
- MECP2: IAGP from ClinVar; IAGP from ClinVar PMID:10508514; IAGP from ClinVar PMID:11007980
- HSD11B2: ISO PMID:17208436 | resistance, IDA PMID:15793240
- FABP4 (fatty acid binding protein 4): ISO PMID:8910278
- SCAPER: IAGP from ClinVar PMID:25741868
- ABCG5: disease progression, ISO PMID:25612518
- CLTC: IAGP from ClinVar PMID:25741868
- DRD1: ISO PMID:15983225 | treatment, ISO PMID:15983225; ISO PMID:17191082
- SOX5 (SRY-box transcription factor 5): IAGP from ClinVar PMID:25741868
- XDH: treatment, ISO PMID:7616299
- PDP1: IDA PMID:15897476
- RMST (rhabdomyosarcoma 2 associated transcript): EXP from CTD PMID:23563609
- AK1: IEP PMID:15855311
- HSPA5: EXP from CTD PMID:26655953
- PCDH19 (protocadherin 19): IAGP from ClinVar PMID:21053371
- RNF43: IAGP from ClinVar PMID:25741868
- GLS: IAGP from ClinVar PMID:25741868
- IRS2: IEA from GAD PMID:15118671
- COL1A1: IAGP from ClinVar PMID:16786509; ISO PMID:28746409
- TUBB3: IAGP from ClinVar PMID:25741868
- PEX11A: EXP from CTD PMID:30585412
- HGF: IEP PMID:12706940
- LBP: EXP from CTD PMID:23349936 | treatment, ISO PMID:19917068
- COL1A2 (collagen type I alpha 2 chain): IAGP from ClinVar PMID:21520333
- TRERF1: IAGP from ClinVar PMID:25741868
- AKR1C2: IEP PMID:15494612
- COX7C: EXP from CTD PMID:20882379
- CARTPT: EXP from CTD; IAGP PMID:11522684; IAGP from ClinVar PMID:25741868; 1 more | susceptibility, IAGP from OMIM
- OPRM1: IDA PMID:31258545; ISO PMID:31258545 | treatment, ISO PMID:16876155
- VWF: IEP PMID:16631442; IEP PMID:16739871 | treatment, ISO PMID:28857634
- MMUT: EXP from CTD PMID:20882379
- HSPA1B: IAGP PMID:11319647
- PSMD11 (proteasome 26S subunit, non-ATPase 11): IAGP from ClinVar PMID:25741868
- F2: EXP from CTD PMID:22841818; IEP PMID:21210148; ISO PMID:23628972
- KITLG: ISO from CTD PMID:23954404
- NNT (nicotinamide nucleotide transhydrogenase): ISO PMID:25761734
- RLIM: IAGP from ClinVar PMID:25741868
- PYY: EXP from CTD PMID:16368708; IAGP from ClinVar PMID:10898754
- RAI1: EXP from CTD PMID:15459175; IAGP from ClinVar PMID:28492532
- BBS1: ISO PMID:33722691; ISS from MouseDO
- GJA5: ISO PMID:18324386
- AACS: ISO PMID:19219059
- DSP (desmoplakin): IAGP from ClinVar PMID:25741868; IAGP from ClinVar PMID:27532257
- NUCB2: ISO PMID:22641054
- DEFB1: ISO PMID:11340353
- ANGPTL4 (angiopoietin like 4): EXP from CTD PMID:28842503 | resistance, ISO PMID:17210919
- TIMP1: IEP PMID:17512313
- IL1B: IEP PMID:28843383; ISO PMID:16567518; ISO PMID:20490358; 1 more | treatment, ISO PMID:24146106
- SLC22A3: EXP from CTD PMID:27401566
- HMGB2: EXP from CTD PMID:20882379
- ALMS1: IAGP from ClinVar PMID:11941369; IAGP from ClinVar PMID:11941370; IAGP from ClinVar PMID:17594715; 1 more
- CAST: IAGP from ClinVar; IAGP from ClinVar PMID:25741868
- THBS1: IEP PMID:24086512
- PROKR2: IAGP from ClinVar PMID:20022991
- INS: EXP from CTD PMID:11528401
- ANKRD26 (ankyrin repeat domain 26): ISO PMID:18162531; ISS from MouseDO
- PAH: IAGP from ClinVar PMID:10479481
- APOA2: IEP PMID:9002300; ISO PMID:9933608
- NRXN1: IAGP from ClinVar; IAGP from ClinVar PMID:25741868
- HK1: IDA PMID:131232 | susceptibility, ISO PMID:12524468
- SIRT1: EXP from CTD PMID:24184811; ISO PMID:24135502
- PLAT: IEP PMID:12818410
- AHDC1: IAGP from ClinVar; IAGP from ClinVar PMID:25741868
- PIK3R1 (phosphoinositide-3-kinase regulatory subunit 1): ISO PMID:16123202; ISO PMID:9399964
- MLXIPL: IEP PMID:21840420
- PRLHR: ISO PMID:15854142
- CRB2 (crumbs cell polarity complex component 2): IAGP from ClinVar; IAGP from ClinVar PMID:15851977
- CYP2R1: IAGP PMID:34906413
- FGFR1: IEP PMID:21430024; ISO PMID:21430024
- NAA15: IAGP from ClinVar PMID:25741868
- BEST1: IAGP from ClinVar PMID:10737974
- ADRA2B: IAGP PMID:10404816
- CPB2: EXP from CTD PMID:16959692; IEP PMID:11836301
- BBS12: IAGP from ClinVar PMID:20827784
- SCN8A: IAGP from ClinVar PMID:23708187
- FXN: ISO PMID:17404227
- ALDH1L1: EXP from CTD PMID:20882379
- IDH1: ISO PMID:14969338
- CCL5: ISO PMID:18469848
- MRPL3: IAGP from ClinVar PMID:28492532
- CHD4: IAGP from ClinVar PMID:25741868
- PFKFB3: EXP from CTD PMID:20882379
- CIDEA: EXP from CTD PMID:20975297; IAGP PMID:16186410
- GAL: IEP PMID:11220530
- IL3: IEP PMID:21203453
- PCSK1N: ISO PMID:11680901; ISO PMID:15012590
- ETFDH (electron transfer flavoprotein dehydrogenase): EXP from CTD PMID:20882379
- SREBF2 (sterol regulatory element binding transcription factor 2): ISO PMID:9786926
- PPIA: HEP PMID:32496587
- AOC3: ISO PMID:17977742
- ASXL2: IAGP from ClinVar PMID:27693232
- KDM3B: IAGP from ClinVar PMID:25741868
- ADIPOQ: EXP from CTD PMID:10092513; IEP PMID:18303100; IEP PMID:18651432; 3 more | treatment, ISO PMID:23731386
- THBD: severity, IEP PMID:16651309
- FASN (fatty acid synthase): EXP from CTD PMID:20882379; IEP PMID:21840420
- HADHB: IAGP from ClinVar PMID:25741868
- DRD4: IEA from GAD PMID:15118671; ISO PMID:20810614
- CRTAP: IAGP from ClinVar PMID:16199547
- CAPN10: IAGP PMID:16752174
- ZFR2 (zinc finger RNA binding protein 2): EXP from CTD PMID:29273807
- IGFBP3: ISO PMID:22067319
- DSCAM: IAGP from ClinVar; IAGP from ClinVar PMID:28191889
- DOK7: IAGP from ClinVar PMID:16794080; IAGP from ClinVar PMID:16917026
- FANCC: ISO PMID:22482891
- CADM2: IAGP PMID:31341224
- BNIP3: ISO PMID:18070754
- ASH1L: IAGP from ClinVar; IAGP from ClinVar PMID:25741868
- NLRP12: IAGP from ClinVar PMID:28492532
- SREBF1: EXP from CTD PMID:10900012; IAGP from ClinVar PMID:25741868; ISO PMID:15096598
- FAAH: EXP from CTD PMID:19103437; IAGP PMID:15809662
- IFNG: ISO PMID:19575934
- ADRB2 (adrenoceptor beta 2): EXP from CTD PMID:15687340; IEA from GAD PMID:15118671; ISO PMID:12161655 | susceptibility, IAGP PMID:17027833
- SUPT16H: IAGP from ClinVar PMID:25741868
- MAPK1: IEP PMID:20074784
- CD40LG: IEP PMID:20660932; ISO PMID:21817098
- NTHL1: IAGP from ClinVar PMID:25741868
- NF1: IAGP from ClinVar PMID:10678181; IAGP from ClinVar PMID:25741868; IAGP from ClinVar PMID:28492532
- CPLANE1: IAGP from ClinVar PMID:25741868
- NR3C1: IAGP PMID:18246526; IEA from GAD PMID:15118671; ISO PMID:20723946
- CNR1: EXP from CTD PMID:18722357; IAGP PMID:17405839; IDA PMID:31258545; 3 more
- COL12A1 (collagen type XII alpha 1 chain): IAGP from ClinVar PMID:25741868
- ASIP: ISO from CTD PMID:1473152; ISS from MouseDO | susceptibility, ISO PMID:7987393
- GJB2: IAGP from ClinVar PMID:10376574
- SERPINA12 (serpin family A member 12): treatment, ISO PMID:16030142
- SPG7: IAGP from ClinVar PMID:21623769
- MAGEL2: IAGP from ClinVar; IAGP from ClinVar PMID:25741868
- MVK: IAGP from ClinVar PMID:10369261
- ME1: EXP from CTD PMID:19270708
- KCNQ1 (potassium voltage-gated channel subfamily Q member 1): IAGP from ClinVar PMID:15466642
- FANCD2: IAGP from ClinVar PMID:25741868
- LRSAM1: IAGP from ClinVar PMID:25741868
- NCOA3: IAGP PMID:14557830
- GATA4: IAGP from ClinVar PMID:28492532
- AIRE: IAGP from ClinVar PMID:18682433
- ADRB1: EXP from CTD PMID:12032746
- PLIN1: EXP from CTD PMID:15001633 | susceptibility, IAGP PMID:15985482; ISO PMID:11371650
- NFE2L2: IEP PMID:32102936; ISO PMID:32102936
- PSMD12 (proteasome 26S subunit, non-ATPase 12): IAGP from ClinVar PMID:25741868
- ALDH18A1: IAGP from ClinVar PMID:28492532
- FGF21: EXP from CTD PMID:24184811
- IGF2 (insulin like growth factor 2): EXP from CTD PMID:11528401
- SUCLG2: EXP from CTD PMID:20882379
- CYP27B1: susceptibility, IAGP PMID:17223345
- NR1H2: IAGP PMID:17108812; IAGP PMID:20939869 | disease progression, ISO PMID:25612518
- INSIG1: ISO PMID:15096598
- PLEKHG5: IAGP from ClinVar PMID:28492532
- FABP2: IAGP PMID:14981227 | onset, IAGP PMID:15620432
- LCN2: IEP PMID:21143924; ISO PMID:18292240; ISO PMID:32627017
- INSR: susceptibility, IAGP PMID:40132274
- NPY2R: IAGP PMID:17019604; ISO PMID:17447163
- PPARGC1A: ISO PMID:22401878 | treatment, ISO PMID:23180161; ISO PMID:23256146; ISO PMID:33310031
- SLC9A3: ISO PMID:16757903
- KLHL20: IAGP from ClinVar PMID:25741868
- PDX1: IAGP from ClinVar PMID:25741868; IEP PMID:15979049
- RERE: IAGP from ClinVar PMID:25741868
- MMP9: EXP from CTD PMID:21156398; IEP PMID:17512313
- GLP1R: IAGP PMID:23900445; ISO PMID:15279492
- C5AR1: treatment, ISO PMID:23118029
- KCNH2: IAGP from ClinVar PMID:25741868
- KCNQ2: IAGP from ClinVar PMID:25741868
- ENPP1: EXP from CTD; IAGP from ClinVar; IAGP from ClinVar PMID:10480624; 6 more | susceptibility, IAGP from OMIM
- RELA: IEP PMID:18356846
- NPY5R: EXP from CTD PMID:10849579; IAGP PMID:23900445; IEA from GAD PMID:15118671; 1 more | susceptibility, IAGP PMID:10849579
- PPARA (peroxisome proliferator activated receptor alpha): EXP from CTD PMID:11089532 | treatment, ISO PMID:33310031
- COL9A1: IAGP from ClinVar PMID:28492532
- ADIPOR2: ISO PMID:16483885 | severity, ISO PMID:23838384 | treatment, ISO PMID:30131158; ISO PMID:30225267
- BRS3: ISO PMID:9367152
- B4GALT7: IAGP from ClinVar PMID:28492532
- IGFBP2: EXP from CTD PMID:22537059; IEP PMID:17426323; IMP PMID:17259371
- ITPR1: IAGP from ClinVar PMID:27108797
- FTO: EXP from CTD PMID:17496892; IAGP PMID:21919686; IAGP PMID:23111453; 5 more | severity, IMP PMID:31801409
- IGF1R (insulin like growth factor 1 receptor): ISO PMID:11009458
- ADNP: IAGP from ClinVar; IAGP from ClinVar PMID:25741868
- MIR184: EXP from CTD PMID:23954404
- DEAF1: IAGP from ClinVar PMID:25741868
- PRKAR1A: EXP from CTD PMID:29367455
- LACTB: EXP from CTD PMID:18344982
- CX3CR1 (C-X3-C motif chemokine receptor 1): IAGP PMID:20523302
- PCLO: IAGP from ClinVar PMID:25741868
- H3-3B: IAGP from ClinVar PMID:33268356
- APOB: IEP PMID:16752182; IEA from GAD PMID:15118671; ISO PMID:19592617
- CCDC78: IAGP from ClinVar PMID:25741868
- GPX3: EXP from CTD PMID:11328671; ISO PMID:18562625; ISO PMID:19212806; 2 more | treatment, ISO PMID:31791316
- UBE2A: IAGP from ClinVar; IAGP from ClinVar PMID:25741868
- SCNN1A: ISO PMID:18305093
- CA3 (carbonic anhydrase 3): EXP from CTD PMID:20882379; ISO PMID:8476041
- KDM3A (lysine demethylase 3A): ISO PMID:19875498; ISS from MouseDO
- ACSL1: EXP from CTD PMID:20882379; IEP PMID:16788709; ISO PMID:1543733
- SOD2: EXP from CTD PMID:16317704
- PLAUR: IEP PMID:21372607
- ABCG8: IAGP PMID:15331430
- WHRN: IAGP from ClinVar PMID:21569298
- SELP: IEP PMID:19228864
- PPARD (peroxisome proliferator activated receptor delta): EXP from CTD PMID:16168052
- ADCY3: EXP from CTD PMID:29311635; IAGP from ClinVar; IAGP PMID:17895882; 9 more | onset, IAGP PMID:21079816 | treatment, IAGP PMID:29921800; ISO PMID:30568259
- RYR2: IAGP from ClinVar PMID:12459180
- MMP19: ISO PMID:12529376; ISO PMID:15169894
- AGAP2: ISO PMID:20068140
- MFN2: IAGP from ClinVar PMID:28492532; IEP PMID:12598526; ISO PMID:25336449
- HRH3: ISO PMID:17189541
- RYR1: IAGP from ClinVar PMID:25741868; IAGP from ClinVar PMID:28492532
- MGRN1: ISO PMID:16638826
- ROBO1: IAGP from ClinVar PMID:25741868
- GPAM: ISO PMID:9032096
- MT3: ISO PMID:21726645
- AKT2: IEP PMID:12663464; ISO PMID:17923673; ISO PMID:18508911
- MC4R: EXP from CTD PMID:17143585; IAGP from ClinVar; IAGP from ClinVar PMID:10078568; 35 more
- BAD: ISO PMID:18070754
- PDGFRA: IAGP from ClinVar PMID:25741868
- STS (steroid sulfatase): EXP from CTD PMID:24497646
- SCN10A: IAGP from ClinVar PMID:28492532
- CD40: EXP from CTD PMID:29035695 | treatment, ISO PMID:21670556
- PDE3A: ISO PMID:9648839
- USH1C: IAGP from ClinVar PMID:10973247
- TLK2 (tousled like kinase 2): IAGP from ClinVar PMID:25741868; IAGP from ClinVar PMID:28492532
- IDO1 (indoleamine 2,3-dioxygenase 1): EXP from CTD PMID:27020609
- DCXR: EXP from CTD PMID:20882379
- ARL13B: ISO PMID:22581473
- LAMA1: IAGP from ClinVar PMID:25741868
- MOGS: IAGP from ClinVar PMID:25741868
- LIPE: ISO PMID:17712951
- GHSR: IAGP PMID:16511600
- GJB6: IAGP from ClinVar PMID:10471490
- PRSS12: IAGP from ClinVar PMID:25741868
- MCHR1: ISO PMID:15363890
- DRD2: IAGP PMID:15939106; IAGP PMID:17108814; ISO PMID:18477764
- POLE: IAGP from ClinVar PMID:24033266; IAGP from ClinVar PMID:28492532
- HNRNPU: IAGP from ClinVar; IAGP from ClinVar PMID:25741868
- BCHE: EXP from CTD PMID:18452903
- AKR1C3 (aldo-keto reductase family 1 member C3): EXP from CTD PMID:20882379
- GCK (glucokinase): IAGP from ClinVar PMID:19884385; ISO PMID:21239437
- NQO1: EXP from CTD PMID:17405841
- LPL: EXP from CTD PMID:18344982; ISO PMID:17712951; ISO PMID:18952837 | treatment, ISO PMID:27160499; ISO PMID:28514832
- PPM1L: EXP from CTD PMID:18344982
- NTRK1: IAGP from ClinVar PMID:25741868; IAGP from ClinVar PMID:28492532
- DRP2: IAGP from ClinVar PMID:25741868
- MTTP: susceptibility, IAGP PMID:15635487
- ZBTB7B: EXP from CTD PMID:29273807
- TANGO2: IAGP from ClinVar PMID:25741868
- NR5A1: IAGP from ClinVar PMID:25741868
- WNT10B: IAGP PMID:16477437; ISO PMID:17578883
- SCN5A: IAGP from ClinVar PMID:20129283
- GALP: ISO PMID:15256810
- CTNNA1: IAGP from ClinVar PMID:28492532
- CPE: EXP from CTD PMID:15358678; IAGP PMID:23900445; ISO PMID:7663508; 1 more
- GAA: IAGP from ClinVar PMID:2203258; IAGP from ClinVar PMID:22081099
- CCR3: IEP PMID:18492752
- ATPAF1: EXP from CTD PMID:20882379
- GLDC: IAGP from ClinVar PMID:10873393
- TMEM67 (transmembrane protein 67): IAGP from ClinVar PMID:18414213
- VCAM1: ISO PMID:19260948
- TGFB1: IEP PMID:15944724; ISO PMID:16477387 | severity, IEP PMID:16253647
- PPARGC1B: EXP from CTD PMID:30738174 | resistance, IAGP PMID:15863669
- NTRK2: EXP from CTD PMID:15494731; IAGP from ClinVar; IAGP from ClinVar PMID:25741868
- CTSS: EXP from CTD PMID:21156398
- SAMD9: IAGP from ClinVar PMID:28492532
- WDR19: IAGP from ClinVar PMID:23683095
- ATP5F1C: IEP PMID:19549744
- NPC1: EXP from CTD PMID:19151714
- APC: IAGP from ClinVar PMID:1316610
- ADARB1: ISO PMID:17567573
- SLC6A8: IAGP from ClinVar PMID:25741868
- TUB: ISS from MouseDO | susceptibility, ISO PMID:8612280
- CTLA4: IAGP from ClinVar PMID:27908448
- FCGR3B (Fc gamma receptor IIIb): EXP from CTD PMID:29035695
- VGF: EXP from CTD PMID:12177191
- STK11: IAGP from ClinVar PMID:25741868; ISO PMID:16352671
- TRIO: IAGP from ClinVar; IAGP from ClinVar PMID:25741868
- FASLG: IAGP from ClinVar PMID:28492532
- KCNMA1: EXP from CTD PMID:27605626
- SOCS3: IAGP PMID:23900445; IEP PMID:15331532; IEP PMID:16920065; 1 more
- SRD5A1: ISO PMID:20098742
- UCP3: EXP from CTD; IAGP from ClinVar; IAGP from OMIM; 9 more | susceptibility, IAGP PMID:18249216
- CCKAR: IAGP PMID:9192855; ISO PMID:9530226
- CRH: IDA PMID:11564446 | treatment, ISO PMID:10997635
- WNT3A: EXP from CTD PMID:28242765
- CRP: EXP from CTD PMID:24042701; IEP PMID:20660932 | disease progression, ISO PMID:25612518
- DSG2: IAGP from ClinVar PMID:23861362
- DPYD: EXP from CTD PMID:20882379
- OCA2: IAGP from ClinVar PMID:12713581
- IGFBP6: IDA PMID:15889232
- DDIT3: EXP from CTD PMID:26655953
- CNKSR2: IAGP from ClinVar PMID:25741868
- PPARG: EXP from CTD PMID:11089532; IAGP from ClinVar; IAGP from OMIM; 9 more | susceptibility, IAGP PMID:18683148 | treatment, ISO PMID:30298849
- SLC6A14: susceptibility, IAGP PMID:15331564
- TUBB: IAGP from ClinVar PMID:25741868
- NLRP3: IAGP from ClinVar PMID:11687797
- NEIL1: EXP from CTD PMID:16446448; ISS from MouseDO
- GNPDA2: EXP from CTD PMID:19079261
- TNFRSF1A: IEP PMID:12935365
- CHEK2: IAGP from ClinVar PMID:10617473
- COX8BP: ISO PMID:16027000
- MAP1B: IAGP from ClinVar PMID:25741868
- VLDLR: EXP from CTD PMID:20975297 | susceptibility, ISO PMID:11557677
- ECHS1: EXP from CTD PMID:20882379; IAGP from ClinVar PMID:25741868
- ACHE: EXP from CTD PMID:29273807
- BBS2: IAGP from ClinVar PMID:11285252; IAGP from ClinVar PMID:17576681 | susceptibility, IAGP PMID:17003356
- HK2: EXP from CTD PMID:20882379; IDA PMID:11319725; ISO PMID:16555472
- MYOD1: ISO PMID:18508911; ISO PMID:22349736
- BDNF: IAGP PMID:33145279; IEP PMID:17151862
- HNF4A: IAGP from ClinVar PMID:24097065
- PRTG (protogenin): IAGP from ClinVar PMID:25741868
- SLC27A4: IEP PMID:15168018
- GABRB2: IAGP from ClinVar PMID:25741868
- CAPN3: IAGP from ClinVar PMID:14981715
- CSNK2A1: IAGP from ClinVar PMID:25741868
- APP: treatment, IEP PMID:19672057
- PCK1: EXP from CTD PMID:20882379
- CBL: IAGP from ClinVar PMID:25741868
- FOXC2: IAGP PMID:15601967
- STAT1: IAGP from ClinVar PMID:28492532
- MAP2K1: IAGP from ClinVar PMID:25741868
- LEP: EXP from CTD PMID:17517446; IAGP from ClinVar; IEP PMID:19267279; 7 more | treatment, ISO PMID:10029567; ISO PMID:23793169
- ACP5 (acid phosphatase 5, tartrate resistant): EXP from CTD PMID:20882379
- SIM1 (SIM bHLH transcription factor 1): IAGP from ClinVar; IAGP PMID:10587584; IAGP from ClinVar PMID:16924270; 6 more
- ZC3H10: EXP from CTD PMID:31775033
- APOBEC1: ISO PMID:8781289
- PIK3CG: ISO PMID:21949398
- BRAF (B-Raf proto-oncogene, serine/threonine kinase): IAGP from ClinVar PMID:16439621
- EHMT1: IAGP from ClinVar PMID:19264732; IAGP from ClinVar PMID:25741868
- RUSC2: IAGP from ClinVar PMID:25741868
- IL6: EXP from CTD PMID:20141834; IAGP PMID:16493118; IEP PMID:19228869; 1 more | sexual dimorphism, ISO PMID:35202642

Genes annotated directly: IAGP from ClinVar (39):
- ANKRD11 (ankyrin repeat domain 11)
- ARID1A (AT-rich interaction domain 1A)
- ATP10B (ATPase phospholipid transporting 10B (putative))
- BBIP1 (BBSome interacting protein 1)
- BRPF1 (bromodomain and PHD finger containing 1)
- BRWD3 (bromodomain and WD repeat domain containing 3)
- CCDC22 (CCC complex scaffolding subunit CCDC22)
- CDKAL1 (CDKAL1 threonylcarbamoyladenosine tRNA methylthiotransferase)
- CHAMP1 (chromosome alignment maintaining phosphoprotein 1)
- CIC (capicua transcriptional repressor)
- CTCF (CCCTC-binding factor)
- DIXDC1 (DIX domain containing 1)
- FBXO11 (F-box protein 11)
- GRIA4 (glutamate ionotropic receptor AMPA type subunit 4)
- GYS2 (glycogen synthase 2)
- IL1RAPL1 (interleukin 1 receptor accessory protein like 1)
- KIDINS220 (kinase D interacting substrate 220)
- LAS1L (LAS1 like ribosome biogenesis factor)
- LINS1 (lines homolog 1)
- LOC122094844
- LTBP4 (latent transforming growth factor beta binding protein 4)
- MATR3 (matrin 3)
- MT-ATP6 (mitochondrially encoded ATP synthase 6)
- NPRL3 (NPR3 like, GATOR1 complex subunit)
- PHF6 (PHD finger protein 6)
- POGZ (pogo transposable element derived with ZNF domain)
- POMT2 (protein O-mannosyltransferase 2)
- PTEN (phosphatase and tensin homolog)
- SCAF1 (SR-related CTD associated factor 1)
- SETD2 (SET domain containing 2, histone lysine methyltransferase)
- SLC6A2 (solute carrier family 6 member 2)
- SOS1 (SOS Ras/Rac guanine nucleotide exchange factor 1)
- THOC2 (THO complex subunit 2)
- TRIP12 (thyroid hormone receptor interactor 12)
- TRPM3 (transient receptor potential cation channel subfamily M member 3)
- ULK4 (unc-51 like kinase 4)
- WDR81 (WD repeat domain 81)
- ZNF469 (zinc finger protein 469)
- ZNF711 (ZFX family zinc finger ZNF711)

Genes annotated directly: ISS from MouseDO (10):
DDI2, PLSCR3, GUCY2C, NCOA1, PROX1, PRKCI, SNAP25, ANGPTL6, TYK2, GPR12

Shown not to apply (25):
- ACE : no association, IAGP PMID:17164796
- ADRB2 : no association, IAGP PMID:17221209
- ADRB3 : no association, IAGP PMID:11882399
- BBS1 : no association, IAGP PMID:14993910
- CARTPT : no association, IAGP PMID:10574510; IAGP PMID:10805512
- CNR1 : no association, IAGP PMID:17292652
- CNTF : no association, IAGP PMID:14747836
- CPE : no association, IAGP PMID:9662053
- DGAT1 : no association, IAGP PMID:14569040
- DIO2 (iodothyronine deiodinase 2): no association, IAGP PMID:17077128
- ESRRA (estrogen related receptor alpha): no association, IAGP PMID:16755280
- FABP2 : no association, IAGP PMID:17211557
- GAL : no association, IAGP PMID:15930442
- GALR1 (galanin receptor 1): no association, IAGP PMID:15930442
- GCKR (glucokinase regulator): no association, IAGP PMID:12739015
- HTR2A : no association, IAGP PMID:16491645
- INS : no association, IAGP PMID:40132274
- LEP : no association, IAGP PMID:15910756
- LEPR : no association, IAGP PMID:9545018
- MKKS : no association, IDA PMID:15483080
- NR3C1 : no association, IAGP PMID:16725041
- SLC6A3 : no association, IAGP PMID:16674552
- TUB : no association, IAGP PMID:8772727
- UCP1 : no association, IAGP PMID:8968850
- UCP3 : no association, IAGP PMID:9700198

Further genes annotated to more specific terms (40):
ACSM3, ACSS2, ATP2A2, BAX, CCK, CELA2A, CEP19, CETP, CTNNBL1, CYFIP1, CYP7A1, D2HGDH, DYRK1B, EIF2S3, FAM120A, FAS, GFAP, HDAC8, HERC2, HMGCR, IRAK1BP1, LPIN1, LRBA, MKRN3, MKRN3-AS1,
NDN, NDUFA13, NPAP1, OLFM4, PWAR1, PWRN1, SCARB1, SLC2A9, SNORD115-1, SNORD116-1, SNRPN, SPAG1, TAF1, TP53INP1, VPS13B
